Ash1l
Mus musculus, miEAA, miRTarBase mature

microRNAs (9):
mmu-miR-96-5p, mmu-miR-692, mmu-miR-204-5p, mmu-miR-669m-3p, mmu-miR-324-3p, mmu-miR-211-5p, mmu-miR-466f-3p, mmu-miR-7b-5p, mmu-miR-15a-5p
